maturation of 5S rRNA
Caenorhabditis elegans, Gene Ontology annotations

Any process involved in the maturation of a precursor 5S ribosomal RNA (rRNA) molecule into a mature 5S rRNA molecule.

Identifier: GO:0000481
Parent terms: is a rRNA processing
Aspect: biological process
Evidence codes: IBA biological aspect of ancestor

Genes annotated directly (1):
- snu-66 (SNU66/SART1 family protein): involved in, IBA
